# L-ornithine transaminase activity

Organism: Schizosaccharomyces pombe
Source: Gene Ontology annotations
Aspect: molecular function
Evidence codes: IBA biological aspect of ancestor; IEA electronic annotation

Catalysis of the reaction: a 2-oxocarboxylate + L-ornithine = L-glutamate 5-semialdehyde + an L-alpha-amino acid.

Genes annotated directly (1):
- car2 (ornithine transaminase Car2): enables, IEA; IBA

Identifier: GO:0004587
Synonyms: ornithine aminotransferase activity; ornithine-oxo-acid aminotransferase activity
Parent terms: is a transaminase activity
